GO term: UDP-xylose transmembrane transport
Species: Homo sapiens
Database: Gene Ontology annotations
Description: The directed movement of UDP-xylose into, out of or within a cell, or between cells, by means of some agent such as a transporter or pore. UDP-xylose is a substance composed of xylose in glycosidic linkage with uridine diphosphate.
Identifier: GO:0015790
Parent terms: is a pyrimidine nucleotide-sugar transmembrane transport
Aspect: biological process
Evidence codes: IDA direct assay

Genes annotated directly (1):
- SLC35B4 (solute carrier family 35 member B4): involved in, IDA PMID:15911612
